# circadian behavior

Organism: Danio rerio
Source: Gene Ontology annotations
Aspect: biological process
Evidence codes: IGI genetic interaction; IMP mutant phenotype

The specific behavior of an organism that recurs with a regularity of approximately 24 hours.

Genes annotated directly (5):
- bdnf (brain derived neurotrophic factor): acts upstream of or within, IMP PMID:35345456
- nmu (neuromedin U): acts upstream of or within, IGI with ZFIN:ZDB-GENO-160426-2 PMID:26889812; IGI with ZFIN:ZDB-GENO-160427-1 PMID:26889812; IMP PMID:26889812
- nmur3 (neuromedin U receptor 3): acts upstream of or within, IGI with ZFIN:ZDB-GENO-160426-2 PMID:26889812
- si:dkey-22o12.2 (si:dkey-22o12.2): acts upstream of or within, IGI with ZFIN:ZDB-GENO-200818-1 PMID:31623237 | involved in, IMP PMID:31623237
- zgc:162707 (zgc:162707): acts upstream of or within, IGI with ZFIN:ZDB-GENO-200818-1 PMID:31623237 | involved in, IMP PMID:31623237

Further genes annotated to more specific terms (2):
- camk1gb (calcium/calmodulin dependent protein kinase IGb)
- per2 (period circadian clock 2)

Identifier: GO:0048512
Synonyms: circadian rhythm behavior
Parent terms: is a rhythmic behavior; is a circadian rhythm
Child terms with annotated genes: locomotor rhythm (2)
